Organism: Homo sapiens
Source: Probes & Drugs

Targets (6):
- SLK (STE20 like kinase): biochemical pActivity 5.4
- MAP4K2 (mitogen-activated protein kinase kinase kinase kinase 2): biochemical pActivity 5.3
- MARK2 (microtubule affinity regulating kinase 2): biochemical pActivity 5.4
- CLK2 (CDC like kinase 2): biochemical pActivity 5.1
- MINK1 (misshapen like kinase 1): biochemical pActivity 5.3
- STK17A (serine/threonine kinase 17a): biochemical pActivity 5.6

Compound: CL-407131
